Fanconi anemia group A protein (FANCA)
Therapeutic Target Database, clinical trial target

Gene: FANCA
Synonyms: Protein FACA
Function: DNA repair protein that may operate in a postreplication repair or a cell cycle checkpoint function. May be involved in interstrand DNA cross-link repair and in the maintenance of normal chromosome stability.

Drugs by highest clinical status
Phase 2: RP-L102
